Compound: GNF-PF-2947
Species: Homo sapiens
Database: DGIdb

Targets (6):
- ALDH1A1 (aldehyde dehydrogenase 1 family member A1): DTC
- HTT (huntingtin): DTC
- BAZ2B (bromodomain adjacent to zinc finger domain 2B): DTC
- SMAD3 (SMAD family member 3): DTC
- KDM4A (lysine demethylase 4A): DTC
- GMNN (geminin DNA replication inhibitor): DTC
